# detection of muscle stretch (GO:0035995)

Organism: Homo sapiens
Source: miEAA, GO Annotations indirect mature

microRNAs (88):
hsa-miR-615-3p, hsa-miR-543, hsa-miR-4255, hsa-miR-375-3p, hsa-miR-7108-5p, hsa-miR-34c-3p, hsa-miR-411-5p, hsa-miR-4650-3p, hsa-miR-506-3p, hsa-miR-193a-3p, hsa-miR-885-5p, hsa-miR-200a-3p, hsa-miR-27b-5p, hsa-miR-548l, hsa-let-7e-5p, hsa-miR-875-5p, hsa-miR-320a-3p, hsa-miR-331-3p, hsa-miR-21-5p, hsa-miR-208a-5p, hsa-miR-138-5p, hsa-miR-26a-5p, hsa-miR-624-3p, hsa-miR-1-3p, hsa-miR-6875-3p,
hsa-miR-607, hsa-miR-520g-3p, hsa-miR-155-5p, hsa-miR-150-3p, hsa-miR-34a-3p, hsa-miR-744-5p, hsa-miR-412-3p, hsa-miR-221-3p, hsa-miR-4474-3p, hsa-miR-520h, hsa-miR-532-3p, hsa-miR-30a-5p, hsa-miR-891a-3p, hsa-miR-2113, hsa-miR-338-3p, hsa-miR-34a-5p, hsa-miR-379-5p, hsa-miR-214-3p, hsa-miR-218-5p, hsa-miR-4659b-3p, hsa-miR-194-5p, hsa-miR-506-5p, hsa-miR-370-3p, hsa-miR-3132, hsa-miR-1226-3p,
hsa-miR-569, hsa-miR-142-3p, hsa-miR-3688-5p, hsa-miR-103a-2-5p, hsa-miR-3144-3p, hsa-miR-135a-5p, hsa-miR-3973, hsa-miR-4765, hsa-miR-153-5p, hsa-miR-4659a-3p, hsa-miR-216b-3p, hsa-miR-204-5p, hsa-miR-7-5p, hsa-miR-6804-5p, hsa-miR-122b-5p, hsa-miR-3162-3p, hsa-miR-587, hsa-miR-145-5p, hsa-miR-603, hsa-miR-101-3p, hsa-miR-7849-3p, hsa-miR-183-3p, hsa-miR-197-5p, hsa-miR-208b-5p, hsa-miR-200a-5p,
hsa-miR-8485, hsa-let-7c-5p, hsa-miR-181a-5p, hsa-miR-144-3p, hsa-miR-6755-5p, hsa-miR-5010-3p, hsa-miR-5586-3p, hsa-miR-199a-5p, hsa-miR-124-3p, hsa-miR-1244, hsa-miR-8062, hsa-miR-34b-5p, hsa-miR-512-5p
